Organism: Mus musculus
Source: TargetScan Mouse
Method: predicted from conserved seed matches in 3' UTRs; 8mer sites are usually the strongest, then 7mer-m8 and 7mer-A1

Predicted targets whose best site is 7mer-1a (7):
Asxl3 B4galt5 Bdnf Cfap65 Cpeb2 Mef2a Pptc7

Predicted targets whose best site is 7mer-m8 (6):
Arsi, Bola2, Gm10545, Hif3a, Hipk2, Sertad1

Predicted targets whose best site is 8mer (7):
Agpat3, AI593442, Coxfa4, Ctu2, Hoxa9, Kif5a, Kmt2a

microRNA family: miR-147-3p
